# NA, Kidney

Organism: Homo sapiens
Source: singleCellBase
Tissue: Kidney

Markers, PMID 29870722 (3):
- MEOX2 (mesenchyme homeobox 2)
- TMEM100 (transmembrane protein 100)
- WASF3 (WASP family member 3)

Markers, PMID 29870722 (2):
LYPD1 HEY1

Markers, PMID 29870722 (3):
HES1, LHX1, PAX8

Markers, PMID 29870722 (2):
- MAFB (MAF bZIP transcription factor B)
- PTPRO (protein tyrosine phosphatase receptor type O)

Markers, PMID 29870722 (2):
- JAG1 (jagged canonical Notch ligand 1)
- CDH6 (cadherin 6)

Markers, PMID 29870722 (2):
- MAL (mal, T cell differentiation protein (MAL blood group))
- SOX9 (SRY-box transcription factor 9)

Markers, PMID 29870722 (1):
- SLC12A1 (solute carrier family 12 member 1)

Markers, PMID 29870722 (1):
- SLC3A1 (solute carrier family 3 member 1)

Subtypes: NPCs; NPCs primed for differentiation; Induced/differentiating cells; Podocyte precursors and podocytes; Proximal precursors; Distal precursors; Maturing cell types of the loop of Henle; Proximal tubules
Papers: Progressive Recruitment of Mesenchymal Progenitors Reveals a Time-Dependent Process of Cell Fate Acquisition in Mouse and Human Nephrogenesis
